Organism: Mus musculus (genes given as human orthologs)
Source: Harmonizome dataset MPO Gene-Phenotype Associations
Set type: phenotype
Association: gene-phenotype associations from phenotyping studies of knockout mice
Measurement: association by various assays depending on phenotype

Genes (10):
ARID5B, CSRNP1, EYA1, MN1, RSPO2, SCHIP1, SGPL1, TBX22, TIPARP, WDR19

Gene set: decreased palatine bone horizontal plate size
reduced size of the bony plate of the palatine bone that normally fuses with maxillary shelf to form secondary (hard) palate (Mammalian Phenotype Ontology, MP_0009895)
Link: http://www.informatics.jax.org/searches/Phat.cgi?id=MP:0009895
